Organism: Mus musculus
Source: Alliance of Genome Resources disease annotations
Evidence codes: IEA electronic annotation; TAS traceable author statement

Associated genes (2):
- Prph2 (peripherin 2): implicated, TAS (Prph2<Rd2>) PMID:3830736; TAS (Prph2<tm1Nmc>) PMID:11978760 | implicated via orthology, IEA based on PRPH2 (Hsa)
- Rom1 (rod outer segment membrane protein 1): implicated via orthology, IEA based on ROM1 (Hsa)

Disease: retinitis pigmentosa 7
A retinitis pigmentosa that has material basis in mutation in the PRPH2 gene on chromosome 6p21.
Identifier: DOID:0110383
Synonyms: retinitis pigmentosa 7, digenic; retinitis pigmentosa 7 with Bull's-eye maculopathy; ROM1-RELATED CONDITION; RP7
Parent terms: is a autosomal dominant disease; is a autosomal recessive disease; is a digenic disease; is a retinitis pigmentosa; is a Leber congenital amaurosis
